Organism: Homo sapiens
Source: Enrichr library BioPlex 2017
Set type: proteins that physically interact with the named protein or belong to its complex
Resource: http://bioplex.hms.harvard.edu/

Genes (13):
- BIRC7 (baculoviral IAP repeat containing 7)
- C1orf87 (chromosome 1 open reading frame 87)
- CCDC183 (coiled-coil domain containing 183)
- EXOC1 (exocyst complex component 1)
- FAM81B (family with sequence similarity 81 member B)
- FGL2 (fibrinogen like 2)
- IKBIP (IKBKB interacting protein)
- LPXN (leupaxin)
- MIS18A (MIS18 kinetochore protein A)
- MZT1 (mitotic spindle organizing protein 1)
- TCP10L (t-complex 10 like)
- TSNAX (translin associated factor X)
- TXNDC11 (thioredoxin domain containing 11)

Gene set: PCNT
